microRNA set: TVP23C
Species: Homo sapiens
Database: miEAA, miRTarBase mature

microRNAs (132):
- hsa-miR-101-3p
- hsa-miR-1273h-5p
- hsa-miR-1285-3p
- hsa-miR-1286
- hsa-miR-1287-3p
- hsa-miR-1287-5p
- hsa-miR-1292-3p
- hsa-miR-149-3p
- hsa-miR-1827
- hsa-miR-20b-3p
- hsa-miR-2114-5p
- hsa-miR-221-5p
- hsa-miR-24-1-5p
- hsa-miR-24-2-5p
- hsa-miR-25-5p
- hsa-miR-299-5p
- hsa-miR-29b-2-5p
- hsa-miR-30b-3p
- hsa-miR-30c-1-3p
- hsa-miR-30c-2-3p
- hsa-miR-3122
- hsa-miR-3135b
- hsa-miR-3187-5p
- hsa-miR-32-3p
- hsa-miR-335-5p
- hsa-miR-338-5p
- hsa-miR-340-3p
- hsa-miR-3612
- hsa-miR-3613-3p
- hsa-miR-3622b-5p
- hsa-miR-3658
- hsa-miR-3674
- hsa-miR-3689a-3p
- hsa-miR-3689b-3p
- hsa-miR-3689c
- hsa-miR-376a-2-5p
- hsa-miR-376c-3p
- hsa-miR-383-3p
- hsa-miR-3913-5p
- hsa-miR-3929
- hsa-miR-3935
- hsa-miR-3937
- hsa-miR-3943
- hsa-miR-3978
- hsa-miR-4252
- hsa-miR-4323
- hsa-miR-433-5p
- hsa-miR-4470
- hsa-miR-4478
- hsa-miR-450a-1-3p
- hsa-miR-4537
- hsa-miR-455-3p
- hsa-miR-4653-3p
- hsa-miR-4684-5p
- hsa-miR-4722-5p
- hsa-miR-4728-5p
- hsa-miR-4755-3p
- hsa-miR-4775
- hsa-miR-4787-3p
- hsa-miR-4793-3p
- hsa-miR-4793-5p
- hsa-miR-4794
- hsa-miR-4797-5p
- hsa-miR-485-5p
- hsa-miR-508-5p
- hsa-miR-509-3p
- hsa-miR-5189-5p
- hsa-miR-548ac
- hsa-miR-548ae-3p
- hsa-miR-548ah-3p
- hsa-miR-548aj-3p
- hsa-miR-548am-3p
- hsa-miR-548aq-3p
- hsa-miR-548bb-3p
- hsa-miR-548c-3p
- hsa-miR-548d-3p
- hsa-miR-548h-3p
- hsa-miR-548j-3p
- hsa-miR-548x-3p
- hsa-miR-548z
- hsa-miR-5582-3p
- hsa-miR-5586-3p
- hsa-miR-5588-3p
- hsa-miR-5683
- hsa-miR-5690
- hsa-miR-5699-5p
- hsa-miR-582-5p
- hsa-miR-612
- hsa-miR-6499-3p
- hsa-miR-650
- hsa-miR-6502-3p
- hsa-miR-651-3p
- hsa-miR-6512-3p
- hsa-miR-6512-5p
- hsa-miR-6513-5p
- hsa-miR-6516-5p
- hsa-miR-658
- hsa-miR-661
- hsa-miR-664a-5p
- hsa-miR-668-5p
- hsa-miR-6720-3p
- hsa-miR-6720-5p
- hsa-miR-6746-5p
- hsa-miR-6769a-3p
- hsa-miR-6771-3p
- hsa-miR-6771-5p
- hsa-miR-6779-5p
- hsa-miR-6780a-5p
- hsa-miR-6785-5p
- hsa-miR-6788-5p
- hsa-miR-6793-3p
- hsa-miR-6799-5p
- hsa-miR-6808-5p
- hsa-miR-6827-3p
- hsa-miR-6849-3p
- hsa-miR-6860
- hsa-miR-6880-5p
- hsa-miR-6883-5p
- hsa-miR-6884-5p
- hsa-miR-6893-5p
- hsa-miR-7106-5p
- hsa-miR-759
- hsa-miR-766-3p
- hsa-miR-7703
- hsa-miR-7977
- hsa-miR-8073
- hsa-miR-873-5p
- hsa-miR-875-3p
- hsa-miR-887-5p
- hsa-miR-935
- hsa-miR-939-3p
- hsa-miR-940
